RTL10 (Homo sapiens): relations recorded in curated interaction databases

RTL10 interacts with ARNT (BioGRID) [PMID 33961781]; BAK1 (IntAct) [PMID 23055042]; BAX (IntAct) [PMID 23055042]; BCL2 (IntAct) [PMID 23055042]; BCL2A1 (IntAct) [PMID 23055042]; BCL2L1 (IntAct) [PMID 23055042]; BCL2L2 (IntAct) [PMID 23055042]; BCL2L2-PABPN1 (IntAct) [PMID 23055042]; BRCA1 (BioGRID) [PMID 25184681]; CDKN3 (BioGRID) [PMID 33961781]; DSCAM (IntAct) [PMID 35914814]; FDFT1 (BioGRID) [PMID 33961781]; GPRASP2 (IntAct/BioGRID) [PMID 27107012, 33961781]; HNRNPH1 (BioGRID) [PMID 26760575]; INPPL1 (BioGRID) [PMID 33961781]; MCL1 (IntAct) [PMID 23055042]; PLCG2 (IntAct/BioGRID) [PMID 25814554]; RIPK1 (BioGRID) [PMID 33961781]; TGFBRAP1 (BioGRID) [PMID 33961781]; TRIM25 (BioGRID) [PMID 29117863]; VDAC1 (IntAct) [PMID 23055042]; VPS11 (BioGRID) [PMID 33961781].